transepithelial ammonium transport
Homo sapiens, Gene Ontology annotations

The directed movement of ammonium ions from one side of an epithelium to the other.

Identifier: GO:0070634
Parent terms: is a transepithelial transport; is a nitrogen compound transport
Aspect: biological process
Evidence codes: IDA direct assay; IEA electronic annotation; ISS sequence or structural similarity

Genes annotated directly (5):
- RHBG (Rh family B glycoprotein): involved in, IDA PMID:18032481
- RHCG (Rh family C glycoprotein): involved in, IDA PMID:18032481
- SLC12A1 (solute carrier family 12 member 1): involved in, ISS
- SLC12A2 (solute carrier family 12 member 2): involved in, IDA PMID:18032481
- SLC9A4 (solute carrier family 9 member A4): involved in, ISS; IEA
